Organism: Saccharomyces cerevisiae
Source: YeastEnrichr
Each entry lists genes whose proteins contain a domain or belong to a family.

## SPX
Genes: PHO90, PHO81, PHO91, SYG1, GDE1, PHO87

## Sec7
Genes: SEC7, SYT1, YEL1, GEA1, GEA2

## Septin
Genes: CDC10, CDC11, CDC12, SHS1, SPR3, SPR28, CDC3

## Sir1
Genes: SIR1, YRF1-1, YRF1-5, YRF1-3, YRF1-8, YRF1-7, YRF1-6

## TPP enzyme C
Genes: PDC5, PDC6, PDC1, ARO10, THI3, ILV2

## TPP enzyme M
Genes: PDC5, PDC6, PDC1, ARO10, THI3, ILV2

## TPP enzyme N
Genes: PDC5, PDC6, PDC1, ARO10, THI3, ILV2

## ThiF
Genes: AOS1, UBA4, UBA3, UBA2, TCD2, UBA1, TCD1, ATG7

## UBA
Genes: RUP1, RAD23, UBP14, DDI1, EDE1, GTS1

## UBX
Genes: UBX3, UBX2, SHP1, UBX7, UBX6, UBX5, UBX4

## VASt
Genes: YSP2, LAM4, LAM1, SIP3, LAM6, LAM5

## WW
Genes: RSP5, PRP40, URN1, ESS1, WWM1

## Y phosphatase2
Genes: OCA2, OCA4, SIW14, OCA1, OCA6

## tRNA-synt 2
Genes: DED81, SLM5, MSD1, KRS1, DPS1, MSK1

## tRNA-synt 2b
Genes: AIM10, MST1, THS1, DIA4, GRS2, SES1

## tRNA anti-codon
Genes: RFA2, RFA1, DED81, SLM5, MSD1, KRS1, DPS1, MSK1

## zf-RING 2
Genes: RKR1, PIB1, SAN1, HRD1, PEX10, RAD5, ASR1, ETP1

## zf-Tim10 DDP
Genes: TIM10, TIM9, TIM8, TIM12, TIM13


Collection: Pfam Domains 2019
